Organism: Homo sapiens
Source: Probes & Drugs

Targets (5):
- EGFR (epidermal growth factor receptor): covalent; biochemical pActivity 8.24
- BLK (BLK proto-oncogene, Src family tyrosine kinase): biochemical pActivity 7.02
- BTK (Bruton tyrosine kinase): covalent; biochemical pActivity 8.92
- FLT3 (fms related receptor tyrosine kinase 3): biochemical pActivity 6.25
- ITK (IL2 inducible T cell kinase): biochemical pActivity 7.34

Compound: PD136654
